lipid storage disease
Homo sapiens, Alliance of Genome Resources disease annotations

A lysosomal storage disease that involves the accumulation of harmful amounts of lipids (fats) in some of the body's cells and tissues.

Identifier: DOID:9455
Synonyms: inborn lipid storage disorder; lipidoses; Lipidosis; lipoidosis; lipoid storage diseas; steatosis
Parent terms: is a lipid metabolism disorder; is a lysosomal storage disease
Child terms with annotated genes: Farber lipogranulomatosis (1); Chanarin-Dorfman syndrome (6); lysosomal acid lipase deficiency (2); mucolipidosis (10); Siddiqi syndrome (2); Sjogren-Larsson syndrome (6); neuronal ceroid lipofuscinosis (27); sphingolipidosis (30); xanthomatosis (2); steatotic liver disease (250)
Further genes annotated only to more specific terms: 320
Evidence codes: IEA electronic annotation

Associated genes (6):
- SLC7A3 (solute carrier family 7 member 3): implicated via orthology, IEA based on slc7a3a (Dre)
- SREBF2 (sterol regulatory element binding transcription factor 2): marker via orthology, IEA based on Srebf2 (Rno)
- ARV1 (ARV1 fatty acid homeostasis modulator): implicated via orthology, IEA based on ARV1 (Sce)
- SREBF1 (sterol regulatory element binding transcription factor 1): marker via orthology, IEA based on Srebf1 (Rno)
- FCGR2C (Fc gamma receptor IIc (gene/pseudogene)): marker via orthology, IEA based on Fcgr2b (Rno)
- FCGR2B (Fc gamma receptor IIb): marker via orthology, IEA based on Fcgr2b (Rno)
